DGIdb Drug Targets 2026
Organism: Homo sapiens
Source: Harmonizome
Sets of proteins targeted by drugs by data aggregation

## GALANIN(9-25) (RAT/MOUSE)
Genes: GALR2

## [125I]D(CH2)5[TYR(ME)2,THR4,ORN8,TYR-NH29]OVT
Genes: OXTR

## 20-HYDROXY-LTB4
Genes: LTB4R

## CARPHENAZINE MALEATE
Genes: HTR2C, HTR2A, DRD2

## COMPOUND 5E [PMID: 28580438]
Genes: JAK1, PDGFRB, FLT3

## CINACALCET
Genes: CASR, GMNN

## BUFOTENINE
Genes: HSPB1, HTR1D, HTR2A

## SILICON PHTHALOCYANINE 4
Genes: GTF2B, GCG, FAS

## GINSENOSIDE RH1
Genes: SIRT1

## CDX-1140
Genes: CD40

## CD19-TARGETED CAR T2 CELLS
Genes: CD19

## SODIUM NITROPRUSSIDE
Genes: UGCG, GUCY1A1, GUCY1B1, GUCY1A2

## GOSERELIN ACETATE
Genes: GSR, GNRHR

## FENTANYL HYDROCHLORIDE
Genes: OPRM1

## SERMORELIN
Genes: GHRHR

## ANTI-MET MONOCLONAL ANTIBODY MIXTURE SYM015
Genes: MET, EGFR

## BMS-986278
Genes: LPAR1

## ACETYLCHOLINE CHLORIDE
Genes: SLC5A7, CHRM3

## CY3B-TELENZEPINE
Genes: CHRM2, CHRM1

## ANTITUBERCULAR AGENT
Genes: GSTM1, IL2RA

## TREM2 AGONIST 4I
Genes: TREM2

## ROZIBAFUSP ALFA
Genes: ICOS, TNFSF13B

## FLUORO-WILLARDIINE
Genes: GRIA4, GRIA3, GRIA1, GRIA2

## COMPOUND 14N [PMID: 25589934]
Genes: SGK3, SGK1, SGK2

## METHYLERGONOVINE MALEATE
Genes: CASP6, HTR2B, DRD1

## IMIPRAMINE PAMOATE
Genes: SLC6A4, SLC6A2

## COMPOUND 5 [PMID: 24900526]
Genes: MMP12

## DOXORUBICIN-ELUTING BEADS
Genes: TOP2A

## COMPOUND 33 [PMID: 19908842]
Genes: KLK4

## ADL-5859
Genes: OPRD1

